Phenotype: duplicated eye
Species: Xenopus laevis
Database: Xenbase phenotype annotations
Description: Any abnormal duplication of the eye.
Identifier: XPO:0141513
Synonyms: abnormal duplication of eye; abnormally duplicated eye

Genes whose perturbation gives this phenotype (8):
- atp6v0c.L (ATPase, H+ transporting, lysosomal 16kDa, V0 subunit c L homeolog): mRNA injection PMID:21761475
- atp6v0c.S (ATPase, H+ transporting, lysosomal 16kDa, V0 subunit c S homeolog): mRNA injection PMID:21761475
- gsc.L (goosecoid homeobox L homeolog): mRNA injection PMID:25005894
- hwa.L (huluwa L homeolog): mRNA injection PMID:38968117
- ldb1.L (LIM domain binding 1 L homeolog): mRNA injection PMID:25005894
- lhx1.L (LIM homeobox 1 L homeolog): mRNA injection PMID:25005894
- otx2.L (orthodenticle homeobox 2 L homeolog): mRNA injection PMID:25005894
- ssbp3.L (single stranded DNA binding protein 3 L homeolog): mRNA injection PMID:25005894
